GO term: regulation of DNA recombination
Species: Sus scrofa
Database: Gene Ontology annotations
Description: Any process that modulates the frequency, rate or extent of DNA recombination, a DNA metabolic process in which a new genotype is formed by reassortment of genes resulting in gene combinations different from those that were present in the parents.
Identifier: GO:0000018
Parent terms: is a regulation of DNA metabolic process
Regulates: regulates DNA recombination
Child terms with annotated genes: regulation of mitotic recombination (3); regulation of reciprocal meiotic recombination (2); regulation of double-strand break repair via homologous recombination (64); regulation of isotype switching (18); negative regulation of DNA recombination (37); positive regulation of DNA recombination (49); regulation of DNA recombination at telomere (2)
Aspect: biological process
Evidence codes: IEA electronic annotation

Genes annotated directly (2):
- RTEL1 (regulator of telomere elongation helicase 1): involved in, IEA
- SMARCAD1 (SWI/SNF-related, matrix-associated actin-dependent regulator of chromatin, subfamily a, containing DEAD/H box 1): involved in, IEA

Further genes annotated to more specific terms (87):
ABL1, ACTB, ACTL6A, ANKLE1, ARID2, ATM, BLM, BRD8, CGAS, CHEK1, CLCF1, CREBBP, DMAP1, EP400, EPC2, F1RX69, FANCB, FBH1, FIGNL1, FIRRM, FUS, H1-0, H1-6, H1-7, H1-8,
HDGFL2, HELB, HELQ, HMCES, ING3, KAT5, KLHL15, KMT5A, KMT5C, MAD2L2, MAGEF1, MBTD1, MEAF6, MORF4L2, MRGBP, MSH2, MSH3, MSH6, PARP1, PARP3, PAXIP1, PELI1, PIAS4, PLK1, PMCH,
PMS2, POLQ, PPP4R2, RAD50, RAD51AP1, RADX, RIF1, RNF8, SENP3, SETD2, SHLD1, SHLD2, SHLD3, SIRT6, SKP2, SLC15A4, SMCHD1, SPIDR, SUPT6H, TERF2, TERF2IP, TFRC, TGFB1, TIMELESS, TNFSF13,
TP53BP1, UBQLN4, UCHL3, USP51, VPS72, WAS, WDR48, WRAP53, YEATS4, ZCWPW1, ZNF365, ZNF605
